Organism: Rattus norvegicus
Source: Gene Ontology annotations
Aspect: biological process
Evidence codes: IBA biological aspect of ancestor; IEA electronic annotation; IEP expression pattern; ISO sequence orthology

Genes annotated directly (8):
- Glrx (glutaredoxin): involved in, IEP PMID:15956334
- Lhcgr (luteinizing hormone/choriogonadotropin receptor): acts upstream of or within, ISO | involved in, IBA
- Pgr (progesterone receptor): involved in, IEA
- Cmpk1 (cytidine/uridine monophosphate kinase 1): involved in, IEP PMID:16400681
- Mstn (myostatin): involved in, IEP PMID:18845635
- Fshr (follicle stimulating hormone receptor): acts upstream of or within, ISO
- Map2k6 (mitogen-activated protein kinase kinase 6): involved in, IEP PMID:11328854
- Pam (peptidylglycine alpha-amidating monooxygenase): involved in, IEP PMID:9618561

Further genes annotated to more specific terms (71):
- A2m (alpha-2-macroglobulin)
- Adamts1 (ADAM metallopeptidase with thrombospondin type 1 motif, 1)
- Adrm1 (ADRM1 26S proteasome ubiquitin receptor)
- Afp (alpha-fetoprotein)
- Agt (angiotensinogen)
- Amh (anti-Mullerian hormone)
- Arrb1 (arrestin, beta 1)
- Arrb2 (arrestin, beta 2)
- Bmp15 (bone morphogenetic protein 15)
- Bmpr1b (bone morphogenetic protein receptor type 1B)
- Capn5 (calpain 5)
- Casp12 (caspase 12)
- Casp2 (caspase 2)
- Casp3 (caspase 3)
- Cbr1 (carbonyl reductase 1)
- Cbr1l1 (carbonyl reductase 1 like 1)
- Cbr1l2 (carbonyl reductase 1 like 2)
- Ccne1 (cyclin E1)
- Cenpi (centromere protein I)
- Chat (choline O-acetyltransferase)
- Chrna7 (cholinergic receptor nicotinic alpha 7 subunit)
- Cyp19a1 (cytochrome P450, family 19, subfamily a, polypeptide 1)
- Ddit3 (DNA-damage inducible transcript 3)
- Dll4 (delta like canonical Notch ligand 4)
- Edn2 (endothelin 2)
- Ereg (epiregulin)
- Esr1 (estrogen receptor 1)
- Fancb (FA complementation group B)
- Foxo3 (forkhead box O3)
- Fshb (follicle stimulating hormone subunit beta)
- Fzd4 (frizzled class receptor 4)
- Gas2 (growth arrest-specific 2)
- Gdf9 (growth differentiation factor 9)
- Gpr149 (G protein-coupled receptor 149)
- Grk2 (G protein-coupled receptor kinase 2)
- Hspa5 (heat shock protein family A (Hsp70) member 5)
- Inhba (inhibin subunit beta A)
- Kiss1 (KiSS-1 metastasis-suppressor)
- Lep (leptin)
- Lepr (leptin receptor)
- Mmp1 (matrix metallopeptidase 1)
- Mmp13 (matrix metallopeptidase 13)
- Mmp19 (matrix metallopeptidase 19)
- Mmp2 (matrix metallopeptidase 2)
- Myh9 (myosin, heavy chain 9)
- Nos3 (nitric oxide synthase 3)
- Notch1 (notch receptor 1)
- Notch4 (notch receptor 4)
- Nppc (natriuretic peptide C)
- Npr2 (natriuretic peptide receptor 2)
- Npy5r (neuropeptide Y receptor Y5)
- Nr5a1 (nuclear receptor subfamily 5, group A, member 1)
- Nr5a2 (nuclear receptor subfamily 5, group A, member 2)
- Nrip1 (nuclear receptor interacting protein 1)
- Pde4d (phosphodiesterase 4D)
- Pdgfra (platelet derived growth factor receptor alpha)
- Pla2g4a (phospholipase A2 group 4A)
- Plekha1 (pleckstrin homology domain containing A1)
- Ptprn (protein tyrosine phosphatase, receptor type, N)
- Ptx3 (pentraxin 3)
- Robo2 (roundabout guidance receptor 2)
- Schip1 (schwannomin interacting protein 1)
- Sgpl1 (sphingosine-1-phosphate lyase 1)
- Sirt1 (sirtuin 1)
- Slit2 (slit guidance ligand 2)
- Slit3 (slit guidance ligand 3)
- Sohlh2 (spermatogenesis and oogenesis specific basic helix-loop-helix 2)
- Stat5a (signal transducer and activator of transcription 5A)
- Stat5b (signal transducer and activator of transcription 5B)
- Tnfaip6 (TNF alpha induced protein 6)
- Zfp830 (zinc finger protein 830)

GO term: ovulation cycle process
A process involved in the sexual cycle seen in females, often with physiologic changes in the endometrium that recur at regular intervals during the reproductive years.
Identifier: GO:0022602
Parent terms: is a reproductive process; is a rhythmic process; part of ovulation cycle
Child terms with annotated genes: ovulation from ovarian follicle (18); ovarian follicle rupture (3); initiation of primordial ovarian follicle growth (3); primary ovarian follicle growth (3); preantral ovarian follicle growth (3); antral ovarian follicle growth (14); ovarian cumulus expansion (6); luteinization (16); luteolysis (15); follicle-stimulating hormone signaling pathway (9); progesterone secretion (2); generation of ovulation cycle rhythm (3)
